Set: Purkinje cell layer of CbVCx
Species: Mus musculus (genes given as human orthologs)
Database: Harmonizome dataset Allen Brain Atlas Adult Mouse Brain Tissue Gene Expression Profiles
Set type: tissue
Association: gene-tissue associations by differential expression of gene across tissues
Measurement: gene expression by in situ hybridization

High expression (886):
MAB21L4 TPP2 KCNN3 KRABD3 KNDC1 ARRB1 PROK2 LIN28A PPARGC1B ATP1B2 B3GNT5 ACOT2 FOXK2 GPR37L1 PCBP4 GRIA4 CADM3 ATXN1 APH1B MTCL1 CNTN6 PREX2 CDC42BPA CEP120 RPTOR
PAQR6 PHC2 CCNK RELA MYBPC1 DUSP10 CEP126 CALU CDKN1B KMT2A FGF7 THEM4 EHD2 LCAT GPR55 LRIG1 FAM78B PALM PDE5A HSD11B1 MLPH C1orf21 H4C16 TMEM47 PSPC1
ASTN2 UAP1L1 NAT8B CASQ2 DGKZ RNF19B TMBIM1 DRG2 RNF112 PTCHD4 PCSK6 CYTH3 CALHM2 ST8SIA5 EDNRB DCUN1D5 POLR3K MAPKBP1 ZNF616 LHX1 PRSS57 RO60 GRIK2 FOXP4 PIGG
ARHGAP5 GDF10 B3GALNT2 CNR1 FAM107B ITPRIPL2 MAP3K14 GPR63 LRRFIP1 TEX261 INTS11 PITPNM1 CBLL1 DIPK2A CXCL14 ARAP1 NEXN ZDHHC14 GPR180 ZNF787 EXTL2 CHN2 IMPDH1 ARHGAP31 PPP1R17
TSPAN11 MRTFB ARHGEF37 EN2 GRM4 LAMTOR3 A2M APPL2 LHPP VIM ALPK2 ZIC1 SFXN5 RELN CCDC28B RMDN3 LOC100507656 UBE2L3 PLEKHG2 PRKG1 SNRNP200 KITLG ZNF780B RBL2 FNIP2
NEUROD1 CERK CORO2B STRN3 RDH11 PTPRZ1 DPF3 SFR1 ATP2A3 FAM107A TIMP4 ZNF445 NWD1 PTPRA TRPC3 SLC1A6 HIPK2 IER3 DAO MYEF2 SLC41A3 MAZ CCL3L3 MMP24 BCAR1
SLC4A4 SLC25A18 THAP12 SRD5A3 MYORG TBX3 NREP SLC9A3 EMC7 IDE METRN CATSPER1 PHACTR4 MRPL9 SYNDIG1 HBEGF HK2 ITGB1BP1 HOMER3 HCN4 CDH22 ABLIM1 TJP2 TTLL5 SEPTIN2
GNG13 SYNE2 PPDPF THRAP3 PRDM16 PLEKHD1 SLC7A10 LGI4 PAXBP1 HOPX ETV1 STRIP2 HIF3A EFHB ACSBG1 FAM117A MTSS1 PMM2 TSPAN31 PTPN13 CEP76 MIA3 PDHX PIEZO1 TMEM94
PSD2 PPP6R2 SVIL G6PD KRT76 ANO6 SLC25A40 EBF1 KCNT1 AFF1 DAP PRPF38B RICTOR PPP6R1 GAREM2 HNRNPL KHNYN BTG1 RAPGEFL1 SPRY3 PI16 MRGPRX4 ERC1 JUP RFX4
UBASH3B PEX13 NR1I2 PLXDC1 CDC42EP4 PCP2 GNA13 CRTAM SLC6A1 ZNF799 SELENOS PPFIA1 DYTN KRT27 HEPACAM ATXN7 CBLN1 COXFA4L2 SMG1 ATN1 CEP72 GIT2 PIGK RIMS2 PIM1
DIPK1B KCNC1 SCRN1 CLDND1 TST SYNE1 SMARCD2 AQP4 PDCL PDP2 NAV2 DGKD SELENON PCDHAC2 DUS3L GALNT13 MPP3 PIGS GRID2 DUSP5 POGK IL16 CCNT2 MRPS15 DNM3
PTPRR WIZ PROP1 SLC20A2 PATJ SESTD1 ACKR1 RPRD1B ALS2 WNT3 PTPRM HERPUD2 GRIN2C CDK17 CBLN3 BRPF1 SMC3 KIT DIPK1C SAT1 KCNA6 TMEM201 CNPPD1 PRAG1 STK17B
OPN3 UBN2 RAD9A GLDC SLC35C1 GSAP LURAP1 DIDO1 PCED1A TREH DIRAS2 SYBU CHERP MTCH2 SLC1A3 PCGF2 MYBPC3 RGS8 THOC7 PAPPA2 RNF43 EXPH5 KCTD2 TRIM10 PLPP6
SLC22A4 NLRP12 INTS6 CHD7 PEPD RXYLT1 TREML1 SPTB RCOR2 HCN3 ZBTB46 POLR1B FGD3 RRP1B MANBA INPP5E ODF2 MIER1 MLLT6 GSKIP MFRP ITGA2 SPSB1 RGL3 WNK2
EEF1AKMT1 ST3GAL2 GDPD1 NPAS3 FMOD CEP295NL THSD7A FAAP100 CHML BTBD3 SNRK JMJD1C AKT2 LRP8 SGMS1 CDH15 INPP4A LHX9 LXN STAC CDK5RAP2 KL SKI TMEM109 PLTP
CELF4 ASPH PKP3 EML5 VPS13B TMEM64 SPECC1 MAN2A2 VPS37D CARD6 NTM PLA2G7 MCC CLCA4 THOC2 DEGS1 LGR4 ZNF219 HPCAL1 HES3 COX17 PPM1B SAMD8 MRPS25 ABCG1
SEC61A1 TOMM40L MTUS1 TSPAN15 CD248 WSCD2 PAGR1 TMEM145 EXOC6B RNH1 PSEN2 PCDHGA9 TMEM41A GOLGA7B CRHR1 KCNIP4 RGS5 PHF8 RADIL UQCR10 SRSF11 SHANK3 CELSR1 DACH1 PTPRC
ITCH ATXN7L1 NTN1 PLAU GLI1 BRD10 MAX CNPY1 NYAP2 ARAP2 ZNF687 XRCC1 PSORS1C2 C1QTNF12 SLC66A2 HECTD4 RPS6KA1 PHACTR2 RMND5A DCK PPT2 ABCD3 LAPTM4B PCDHGA8 P2RX4
PWWP2A PLXNB2 ARHGAP20 PCDHGA1 ARHGAP26 HERC3 PTAR1 NRG2 FOXO3 SLC35D1 VWCE SMOX UBL7 CNKSR1 SYTL3 CKAP4 NEUROD2 SRL CLCN7 ZNF142 CALB2 ORAI3 DARS1 CDH18 MRPL49
H1-0 PLK5 PCDHGC3 MAST1 MYO10 KCNK10 KATNB1 ARFRP1 DDIT3 IPO5 SRRM4 HDAC8 PYCR1 CUL3 FOSL1 FAR2 TMEM33 LRRC20 CEP85 ZIC2 CTHRC1 ZNF3 SLC7A8 RAB43 PHF3
PPTC7 ZRANB1 TFF1 OR1L8 HAUS5 MPEG1 LRRK1 ITGA3 DCAF6 CDIN1 PDE9A RUSC1 HTR1B ST8SIA2 LALBA BTBD1 TLNRD1 DPP6 TXLNB HTRA1 SOX15 PIGC CAMKK2 TSPAN9 HIPK3
CNBP COL18A1 PLP2 COL8A1 IGFBP5 TOB2 LFNG MPZL1 POLE4 CYP4F12 ACAD8 PPP1R16B EIF2AK2 FRS2 ARFGAP1 FRMPD4 SLAIN2 MSI1 LRCH1 STEAP1 AP2A1 ELOVL2 QRSL1 SCN2B PHF2
SMAD5 TRIL PTPN22 LIN7A ATP13A3 GTPBP10 SLC35D2 NOBOX ZNF385A GM2A TMEM204 DNALI1 SRRT COL5A1 ZMIZ1 WFDC5 TOLLIP KHSRP STEAP2 SCFD1 IK WHRN SERINC2 LINGO3 PAX6
SIX2 CSDC2 RAB34 TFCP2L1 IGLON5 ZFP36L2 ZNF608 RBFOX2 PTPN9 TRIM29 ERRFI1 PELP1 RPS6KB2 TNC UGGT2 FREM1 PLA2G2F RAG2 AIFM3 HEG1 GPRC5C ZNF526 RAF1 COMMD2 DNAH6
PTPRB DNAJC3 ZFP36L1 INPP5A SPHKAP MALT1 PPP2R5B TMEM80 TLE3 TMEM135 SAXO5 AUTS2 TM2D2 STAP2 SHISA6 CA5B PUM2 SRGAP2 GPC6 ICMT SCNM1 ELAVL3 AIG1 OR4E2 HSPA14
MYH14 BOC MMP25 SPOP STK36 ZNF775 TCHHL1 ARHGAP33 HCN1 CNKSR3 TAF9B ZNF394 MFSD12 SLC13A4 EXOSC1 YPEL2 ZNF717 TMEM89 NFIC TAF1C GRM1 MAPK1IP1L FXR2 GGN SLC2A1
RGMA PLEKHO2 PHACTR3 SRI BCAR3 SNX17 PCDHGA3 FURIN CACFD1 PORCN CREG1 AMELY HEY2 CCDC17 DBNDD2 DDX17 OPA3 MEGF10 TMEM132A SLC9A5 SNAPC3 SUZ12 LUZP2 HNRNPLL GLIPR1L2
FZD4 TTLL4 SULT6B1 PHF5A RIMS3 DTX1 ZEB1 FSHR GPD1 VMAC BZW2 DOCK9 TSSK4 PALS2 DYNLT1 THEMIS NAAA GIPC2 HEATR5A ADAP2 CCNI TOP2B OPTC FOXA2 RASEF
LHX5 YIF1B BMPR1A CTBP2 ADAMTSL1 PFKFB4 FAM167A UPF1 NHSL1 SON DNMT1 HYLS1 GBF1 TPST2 SYT12 PCDHGA6 CABP4 DBI ARHGEF26 SEC31B LOC390937 SMC1A USP6NL MTMR4 ECE1
C18orf32 JRKL LMNB2 ARL4C PCOLCE GAPT KLF3 IFT140 RUNDC3B CHGB SERPINH1 PRIMPOL RABEP1 GOPC PCDHGA5 CCDC90B MITF RAB3D FBXO24 FABP2 CBFA2T3 HHEX PVALB OR1S1 GFY
TRIOBP MRPL53 C1orf198 CCDC137 ASRGL1 TPRKB TM6SF1 VGLL3 RNF182 RIMS1 LATS2 GNAQ WDR20 FRRS1L CIZ1 GJA1 ID4 DNHD1 HUNK AP1AR CCL13 KCNG4 RHOD TBKBP1 COL27A1
KCNIP1 ID3 PKHD1L1 ZNF521 MXRA8 DMRTC2 TIPE2 SALL2 INCENP UNK SCNN1B ORAI2 GID4 IFNGR2 RORA PARP6 TBC1D4 PDE6H PCNX4 SNED1 TMX3 PLXDC2 PLPBP PIGT DVL3
FAM20A TMF1 CLEC16A ITGA6 CCDC88A PKD2L2 FZD1 VLDLR UCN CNDP2 MAPKAPK2 ZNF266 OSBPL2 CYP20A1 MS4A1 LY75 RAB5IF COL9A3 LIMS2 SUOX IGF1R KMT5A RPRD2 TRIM3 PLEKHO1
ZBTB7B RPH3A TSPAN8 PAX2 DEF8 SGMS2 ODR4 ELF3 USP43 TLCD3B NUMB ITFG2 FGF14 MSRB3 HOXA3 ABHD3 CFAP300 ID2 MGAT2 PEX10 ZNF32 CAPN15 MEX3C CDK16 CTDSP1
ANKRD12 RAB5B HOATZ TEX2 CIRSR FAAP24 TIGD5 TRMT13 GOLIM4 LRRC63 ADPRHL1 AMER3 CXCR1 CDKN1A OGG1 COL5A3 RYR1 DNER CD9 CDC42EP1 SOSTDC1 MOB4 ZNF346 CASR BCL6
TFAP2B SIL1 PCDHGA2 HOXC8 SLC24A4 PITPNM3 PCDHGA10 PCDHB8 LOC101929469 CLMN FNDC5

Low expression (655):
N4BP2L1, CD5, PUS10, TSPAN10, COMT, NLE1, KISS1, RALGPS2, MACIR, ANKRD17, DSG1, B3GALNT1, TERF1, NARS2, CST5, DCXR, FBP2, CALCRL, ADRB1, AURKC, PGM2, ZNF524, CDRT4, MTIF2, RCC1,
TIPIN, TSLIG3C, FOXM1, XPO7, PRDM1, OR2T8, CHCHD6, HOXA4, LANCL2, CYP8B1, GRPR, FBXO32, MAGEB16, PPFIA3, CHEK1, MC4R, FLJ22184, LMBR1, MYPN, YBEY, CD2BP2, MED7, KCNMB3, GRHPR, UNC119,
TFPT, MRNIP, DENND4A, PLA2G6, ADGRG2, POLR1H, GABRR1, STRIP1, FSCN2, ATXN7L3B, BCL2L2, CARD11, CETN2, RPS15, SFXN2, RCCD1, SLC1A1, NOL3, NUDT15, MTAP, MYL6B, GPR61, FABP5, BEND7, TXNRD2,
CATSPERZ, DR1, LIME1, ZNF189, RBL1, TANGO2, PHKA2, POU2F2, EXTL1, DDI2, HTR2A, MRGPRD, PAK3, EVC, CDC42EP2, ADAT1, DUSP19, TBC1D14, PTH2R, RFC4, RIOK2, PCGF6, PRPF38A, IL18R1, THBS3,
LRRC25, EXOSC2, FAM241B, ASPHD2, PTPN11, DUSP26, SASS6, ASPDH, ATG4A, PLK4, AADAC, CDK20, BID, FUCA2, TUBA1B, ATL1, RIMBP2, WNT11, EIPR1, YME1L1, ARPC1A, OR8H1, REXO2, THOC3, RIOK3,
FDFT1, RBM19, KLK9, PRICKLE2, DHX30, WDR91, ENAH, PHF23, ARMC12, NDUFS6, CDC14A, PKN1, DNAJC8, IL18BP, MATCAP2, NR0B1, DNAJC13, MTERF2, SH3GL3, XXYLT1, CD200R1, NHLH1, ZBTB34, BMAL2, NVL,
ATP12A, ACTL6B, CAAP1, CPA4, CCS, TMEM125, SMC5, NUDT16, NUFIP1, ADCK1, ZFYVE19, WDR47, PSMA7, FMO2, ADCK5, EZH1, POLR2K, NSUN2, ARPC1B, POMGNT2, NANS, SAP18, VPS37C, KLHL5, TIMM50,
SART1, CAPN6, RAB17, CFAP77, RLN3, PTF1A, SLF1, CXCL13, HACE1, SWI5, IL2RG, ENTPD5, CSNK1E, PDLIM1, HSD17B13, UHRF1, TRPC6, RBM6, ALK, ARL5A, CREM, LMBRD1, SSH3, GPR82, TRAPPC6B,
CCN4, GNL1, SLC22A14, C1orf54, MLLT11, TSPO2, GRIN2B, BNIP3L, SYN1, GNG2, RAB27B, ARHGDIA, UGT2A1, ZSWIM6, SERPINB13, STXBP6, HSP90AB1, YPEL3, GCLC, NECTIN3, INSYN2A, ASXL3, ARR3, TLX1, XPO1,
ARHGAP19, AKAP1, CMTR1, DKKL1, DSCAM, SLC17A8, UBL4B, MYOCD, FBXO45, MYH11, PRF1, BARD1, LRFN3, ABCB10, BNC1, CARM1, DACT2, LMAN1L, PNMA2, PPP1R12A, AGBL4, SEC61A2, C14orf180, PPIF, ARFIP2,
FTSJ3, MBL2, EVI2B, ARF5, RAB27A, KLHL21, SHTN1, CCDC32, GABRB3, CPLANE1, TBC1D10B, LOC102723545, VSNL1, ARHGAP45, HS6ST3, NECAB1, GPC1, ASH1L, TRPC5, SPEG, POC1A, CDH8, HOOK2, SH3BP5L, DUS1L,
SERPINA10, KLHL10, ZNF488, LINS1, CLCF1, HGFAC, MYH4, DBNL, CACNB1, NUDT1, WEE2, F8, RGS4, GGA2, ULK3, PPIA, SMURF1, PPARA, TCL1A, CWC25, TP53INP1, PEX3, SIDT1, CCDC28A, ANKRD11,
RPL23, ZSCAN20, FAM171B, CD3E, GADL1, C3orf52, CRTAC1, CYP3A5, PIP4K2A, PDLIM7, OMA1, WDR4, CNNM3, AMHR2, IL20RB, STMN1, RALYL, EID3, TESMIN, WDR12, CLEC12A, BTRC, TSEN34, RALBP1, B4GALT3,
SNAPC5, ASCC2, DEDD, RPS23, RAB9A, AMOTL1, KHK, UBE2E3, HGF, TMC1, BORCS5, PLD3, CDC14B, SLIT3, EPM2AIP1, SGK2, POLR2C, PROC, SRPX, LINGO1, SERPINI2, DENND1C, APLP1, HK1, DPP4,
MAGI3, FEN1, CCDC184, PFN2, N4BP2L2, GUCY2C, RRP7A, DPYS, MTMR6, ZFP64, KCNH3, PAFAH1B2, UGT1A3, ARHGEF25, RNF183, PWP1, NMT1, AASDHPPT, PDC, ZXDC, MS4A6A, NOL12, CHIC2, HINT2, NOP16,
NDUFB9, MPO, KCNT2, CYP51A1, MEMO1, CHRM3, RABEPK, COX7A2L, GAL3ST1, UNC45A, TXNDC5, GABRB1, COG2, HRAS, SULF2, GRHL1, NRP2, ADD1, LYPD8, HCRTR2, TUBG2, NXNL1, TMEM179, LRP3, BTG4,
CCDC81, PUS7, PAH, TOR1AIP1, CDO1, IL4, TAF9, METTL27, AMACR, RBSN, WDR1, GOLGA7, CCNB3, SLC15A1, GRIPAP1, SIRT3, NME3, BAG2, ST7, ALDH1B1, DRC3, CCL21, IRX3, DDX39A, COX15,
CARF, HOMER2, PNMT, DYNLL1, GTSF1, DNAJB9, LTA4H, FAM110A, CTNNBIP1, HNRNPD, RBBP6, NKAPD1, UTP4, PDE1A, BMP4, ANAPC4, DYNC1LI1, SPATA31F1, ALDH3A1, CPSF4, MRM2, AP2M1, HEATR1, LEF1, TRRAP,
SHISA4, C1QTNF6, GPR68, SLC22A1, SLITRK6, TCP1, EIF3C, AHRR, ADAM20, TMEFF1, AFG1L, MFAP2, HP1BP3, GPRASP3, EP400, KANSL2, LEPROT, EPHA5, FANCL, C1orf35, AK5, SLC2A9, SHROOM1, CASP16P, INTS10,
PRKAR1B, COX7A2, WNT2, SLC22A17, PTPDC1, NECAB2, TREX1, RPS28, MPG, MORN4, GSTM3, RPS6KA4, L2HGDH, SNAPC1, KCNK9, NOL6, EXOSC7, TUBB2A, ALLC, MMACHC, PCNA, PARVG, LTO1, FCER2, RPL5,
KCNA5, GNE, APOF, BAMBI, EEIG1, NTPCR, PLEKHA1, SSBP2, RALA, MRTO4, CACNA1H, ATG5, CEP250, SLC51B, MGAT1, AP2S1, PSMB5, HSF2BP, NUDC, CUTC, GALNT16, ACO1, TRO, PIK3R5, CLTA,
SUMO1, PLA2G15, APC, SNTG1, FGR, GET3, KASH5, ELFN1, CENPB, ENTPD1, BNIPL, CASP4, GFPT2, RERG, NGF, SART3, PADI6, AP1S1, FTCD, PDE4A, BSCL2, ADD2, ZNF410, EMCN, BHLHA15,
GDF5, CAMSAP1, MARCKSL1, EPHA4, KIAA1328, PAOX, ACP2, AMFR, HCAR1, NEIL2, FAM53A, TCAF1, VPS37A, PCDH10, RSU1, WDR74, HERC2, CSMD1, UCHL1, NUDCD3, MAB21L3, CCDC182, CRK, DMTN, CHKA,
NMT2, PCYOX1, ARSI, GTF2H1, TCTN3, TCEA2, ERLIN1, ABCD1, CYB5B, ATP11B, NPC1L1, DMXL2, MARF1, TGFB1I1, BPGM, THAP4, LTB4R, CEP63, GABRA3, ANGPT2, HBS1L, FAR1, FAM110C, BNIP3, HACD2,
WNT10A, PPM1E, REEP3, KTI12, RUFY2, THRA, FBF1, RHOB, RAB6A, VMA22, NPAS4, VKORC1L1, IL27, GALNS, CHMP1A, GPS2, MVD, FTO, TLE1, TOX3, UNC45B, ZNF366, NXF1, ACOT12, KCNV2,
DDIAS, ARFGEF2, DKK2, MATN4, FKBP3, PDZK1, SPMIP9, KIAA1191, BTN1A1, SNX11, RNF180, MACC1, BEND5, IFT74, TMEM175, VPS28, SCOC, DHX57, ARPC5, IGF2BP1, MYCBP2, CELA1, KNG1, JMY, UCP2,
TNPO3, AURKA, GIMAP8, RPS19, PRELID1
